Organism: Homo sapiens
Source: Harmonizome dataset DISEASES Experimental Gene-Disease Association Evidence Scores
Set type: disease
Association: gene-disease associations by integrating evidence from experimental studies
Measurement: genetic association by data aggregation from genome-wide association and other genetic association studies

Genes (114):
- CST3 (cystatin C)
- HLA-DQA1 (major histocompatibility complex, class II, DQ alpha 1)
- CST9 (cystatin 9)
- SLC2A9 (solute carrier family 2 member 9)
- NRXN2 (neurexin 2)
- CST4 (cystatin S)
- PKD2 (polycystin 2, transient receptor potential cation channel)
- LPP (LIM domain containing preferred translocation partner in lipoma)
- PLA2R1 (phospholipase A2 receptor 1)
- HLA-DQA2 (major histocompatibility complex, class II, DQ alpha 2)
- CST1 (cystatin SN)
- HLA-DRB1 (major histocompatibility complex, class II, DR beta 1)
- APOL2 (apolipoprotein L2)
- CST8 (cystatin 8)
- SLC14A2 (solute carrier family 14 member 2)
- UBE2Q2 (ubiquitin conjugating enzyme E2 Q2)
- BCAS3 (BCAS3 microtubule associated cell migration factor)
- CPS1 (carbamoyl-phosphate synthase 1)
- NAT8 (N-acetyltransferase 8 (putative))
- SLC7A9 (solute carrier family 7 member 9)
- SLC34A1 (solute carrier family 34 member 1)
- AQP1 (aquaporin 1 (Colton blood group))
- DEFA1B (defensin alpha 1B)
- GCKR (glucokinase regulator)
- MECOM (MDS1 and EVI1 complex locus)
- AFG2B (AAA ATPase AFG2B)
- PIP5K1B (phosphatidylinositol-4-phosphate 5-kinase type 1 beta)
- VEGFA (vascular endothelial growth factor A)
- WDR72 (WD repeat domain 72)
- APOL1 (apolipoprotein L1)
- SHROOM3 (shroom family member 3)
- ANXA9 (annexin A9)
- PSMB8 (proteasome 20S subunit beta 8)
- GBA1LP (glucosylceramidase beta 1 like, pseudogene)
- PRKAG2 (protein kinase AMP-activated non-catalytic subunit gamma 2)
- CLDN14 (claudin 14)
- SLC22A2 (solute carrier family 22 member 2)
- MTMR3 (myotubularin related protein 3)
- RSPO3 (R-spondin 3)
- CUBN (cubilin)
- DAB2 (DAB adaptor protein 2)
- HLA-A (major histocompatibility complex, class I, A)
- DACH1 (dachshund family transcription factor 1)
- TFDP2 (transcription factor Dp-2)
- ATXN2 (ataxin 2)
- CEP89 (centrosomal protein 89)
- TNFSF13 (TNF superfamily member 13)
- TNFSF12 (TNF superfamily member 12)
- PDILT (protein disulfide isomerase like, testis expressed)
- PAX8 (paired box 8)
- ALDH2 (aldehyde dehydrogenase 2 family member)
- CFH (complement factor H)
- TBX2 (T-box transcription factor 2)
- MPDU1 (mannose-P-dolichol utilization defect 1)
- UMOD (uromodulin)
- MICB (MHC class I polypeptide-related sequence B)
- SLC6A13 (solute carrier family 6 member 13)
- MAF (MAF bZIP transcription factor)
- NOTCH4 (notch receptor 4)
- TMEM60 (transmembrane protein 60)
- HECTD4 (HECT domain E3 ubiquitin protein ligase 4)
- HORMAD2 (HORMA domain containing 2)
- CST2 (cystatin SA)
- UNCX (UNC homeobox)
- DGKH (diacylglycerol kinase eta)
- HLA-DPB2 (major histocompatibility complex, class II, DP beta 2 (pseudogene))
- GNAS (GNAS complex locus)
- SYPL2 (synaptophysin like 2)
- WDR37 (WD repeat domain 37)
- STC1 (stanniocalcin 1)
- JAG1 (jagged canonical Notch ligand 1)
- RNASEH2C (ribonuclease H2 subunit C)
- CST5 (cystatin D)
- GRIK2 (glutamate ionotropic receptor kainate type subunit 2)
- TFAP2B (transcription factor AP-2 beta)
- RGS14 (regulator of G protein signaling 14)
- GPC5 (glypican 5)
- GATM (glycine amidinotransferase)
- ACOXL (acyl-CoA oxidase like)
- DHX35 (DEAH-box helicase 35)
- PDZRN3 (PDZ domain containing ring finger 3)
- SASH1 (SAM and SH3 domain containing 1)
- CALM1 (calmodulin 1)
- EPHA7 (EPH receptor A7)
- COX18 (cytochrome c oxidase assembly factor COX18)
- CHAF1B (chromatin assembly factor 1 subunit B)
- GLT1D1 (glycosyltransferase 1 domain containing 1)
- RPS12 (ribosomal protein S12)
- GAS2 (growth arrest specific 2)
- UBE2E2 (ubiquitin conjugating enzyme E2 E2)
- CPSF2 (cleavage and polyadenylation specific factor 2)
- COL8A1 (collagen type VIII alpha 1 chain)
- TMEM171 (transmembrane protein 171)
- TET3 (tet methylcytosine dioxygenase 3)
- TIAM1 (TIAM Rac1 associated GEF 1)
- GPATCH2 (G-patch domain containing 2)
- TJP2 (tight junction protein 2)
- LIMK2 (LIM domain kinase 2)
- PTPRM (protein tyrosine phosphatase receptor type M)
- PCSK2 (proprotein convertase subtilisin/kexin type 2)
- CNKSR3 (CNKSR family member 3)
- ABCA4 (ATP binding cassette subfamily A member 4)
- GPC6 (glypican 6)
- SVIP (small VCP interacting protein)
- AUH (AU RNA binding methylglutaconyl-CoA hydratase)
- TMEM244 (transmembrane protein 244)
- GCNT1 (glucosaminyl (N-acetyl) transferase 1)
- NRG1 (neuregulin 1)
- ARHGAP20 (Rho GTPase activating protein 20)
- RIN3 (Ras and Rab interactor 3)
- ELMO1 (engulfment and cell motility 1)
- SH3BP4 (SH3 domain binding protein 4)
- NR5A2 (nuclear receptor subfamily 5 group A member 2)
- HCN1 (hyperpolarization activated cyclic nucleotide gated potassium channel 1)

Gene list: kidney disease
A disease affecting the kidneys (Experimental Factor Ontology, EFO_0003086)
